Disease: Differentiating Neuroblastoma
Species: Homo sapiens
Database: DisGeNET, all sources
UMLS: C1511934
Class: Neoplastic Process

Score below 0.1, mostly text-mined (20):
- ASCL1 (achaete-scute family bHLH transcription factor 1)
- TP53 (tumor protein p53)
- CDKN1A (cyclin dependent kinase inhibitor 1A)
- CDKN3 (cyclin dependent kinase inhibitor 3)
- CHAT (choline O-acetyltransferase)
- PTK2B (protein tyrosine kinase 2 beta)
- HES1 (hes family bHLH transcription factor 1)
- STMN1 (stathmin 1)
- MYCN (MYCN proto-oncogene, bHLH transcription factor)
- NGF (nerve growth factor)
- POU4F2 (POU class 4 homeobox 2)
- RNPEP (arginyl aminopeptidase)
- SMN1 (survival of motor neuron 1, telomeric)
- SMN2 (survival of motor neuron 2, centromeric)
- SNRPN (small nuclear ribonucleoprotein polypeptide N)
- SOX11 (SRY-box transcription factor 11)
- GATD3 (glutamine amidotransferase class 1 domain containing 3)
- ELP1 (elongator acetyltransferase complex subunit 1)
- SNURF (SNRPN upstream open reading frame)
- GATD3B
